# sclerosteosis 2

Organism: Xenopus tropicalis
Source: Alliance of Genome Resources disease annotations
Evidence codes: IEA electronic annotation

A sclerosteosis that has material basis in heterozygous or homozygous mutation in the LRP4 gene on chromosome 11p11.

Associated genes (1):
- lrp4 (LDL receptor related protein 4): implicated via orthology, IEA based on LRP4 (Hsa), Lrp4 (Mmu)

Identifier: DOID:0060757
Synonyms: SOST2
Parent terms: is a autosomal dominant disease; is a autosomal recessive disease; is a sclerosteosis
